Organism: Mus musculus
Source: miEAA, GO Annotations indirect mature

microRNAs (27):
- mmu-miR-17-5p
- mmu-miR-19b-3p
- mmu-miR-203-3p
- mmu-miR-297a-5p
- mmu-miR-301b-3p
- mmu-miR-340-5p
- mmu-miR-344d-3p
- mmu-miR-344e-3p
- mmu-miR-369-3p
- mmu-miR-374b-5p
- mmu-miR-374c-5p
- mmu-miR-410-3p
- mmu-miR-466d-5p
- mmu-miR-466f
- mmu-miR-466f-5p
- mmu-miR-466h-5p
- mmu-miR-466i-5p
- mmu-miR-466j
- mmu-miR-466k
- mmu-miR-466l-5p
- mmu-miR-466m-5p
- mmu-miR-466n-5p
- mmu-miR-467e-5p
- mmu-miR-467h
- mmu-miR-511-3p
- mmu-miR-669m-5p
- mmu-miR-677-5p

microRNA set: insulin receptor internalization (GO:0038016)
